Organism: Homo sapiens
Source: miEAA, NPInter precursor

microRNAs (6):
hsa-mir-196a-2, hsa-mir-222, hsa-mir-24-1, hsa-mir-30c-1, hsa-mir-421, hsa-mir-98

microRNA set: SRRT
